Organism: Caenorhabditis elegans
Source: WormBase anatomy annotations

Genes expressed here (2):
- sem-2 (Transcription factor sem-2): WBPaper00038130
- scc-1 (Sister chromatid cohesion protein 1): WBPaper00005937

Structure: M.vlpaaa
post-embryonic cell of pedigree M.vlpaaa
Identifier: WBbt:0007185
Parent terms: is a post-embryonic cell
